Organism: Caenorhabditis elegans
Source: WormBase anatomy annotations

Genes expressed here (1):
- dig-1 (Mesocentin): WBPaper00028377

Structure: SM1R.app
post-embryonic cell of pedigree SM1R.app
Identifier: WBbt:0007304
Parent terms: is a post-embryonic cell
